Organism: Caenorhabditis elegans
Source: Alliance of Genome Resources disease annotations
Evidence codes: IEA electronic annotation

Associated genes (1):
- abt-2 (ABC transporter domain-containing protein): implicated via orthology, IEA based on ABCA4 (Hsa)

Disease: retinitis pigmentosa 91
A retinitis pigmentosa characterized by night blindness and constriction of visual fields, with bone-spicule pigmentation, attenuation of retinal vessels, and optic disc pallor on funduscopy that has material basis in heterozygous mutation in the IMPG1 gene on chromosome 6q14.
Identifier: DOID:0061106
Synonyms: BCAMD; benign concentric annular macular dystrophy; bull's eye maculopathy; Concentric Annular Macular Dystrophy; MCDCA; RP91
Parent terms: is a autosomal dominant disease; is a retinitis pigmentosa; is a macular degeneration
